Cell type: T cells, Heart
Species: Homo sapiens
Database: singleCellBase
Subtypes: T cell activation; T cell cytotoxicity; T cell exhaustion
Papers: Single-cell immune landscape of Human atherosclerotic plaques | Stereotyped transcriptomic transformation of somatosensory neurons in response to injury | The ACE2 expression in human heart indicates new potential mechanism of heart injury among patients infected with SARS-CoV-2
Tissue: Heart

Markers, PMID 31591603 (3):
FYN, NFATC2, ZAP70

Markers, PMID 31591603 (2):
- GZMA (granzyme A)
- GZMK (granzyme K)

Markers, PMID 31591603 (3):
- EOMES (eomesodermin)
- LAG3 (lymphocyte activating 3)
- PDCD1 (programmed cell death 1)

Markers, PMID 32227090 (2):
BCL11B, SKAP1
